# negative regulation of chondrocyte proliferation

Organism: Homo sapiens
Source: Gene Ontology annotations
Aspect: biological process
Evidence codes: IDA direct assay; IEA electronic annotation; IMP mutant phenotype; ISS sequence or structural similarity

Any process that stops, prevents, or reduces the frequency, rate or extent of the multiplication or reproduction of chondrocytes by cell division, resulting in the expansion of their population. A chondrocyte is a polymorphic cell that forms cartilage.

Genes annotated directly (5):
- MIR21 (microRNA 21): involved in, IDA PMID:24577233
- BMPR2 (bone morphogenetic protein receptor type 2): involved in, IMP PMID:9442116
- CCN3 (cellular communication network factor 3): involved in, IMP PMID:21871891
- SMAD7 (SMAD family member 7): involved in, IEA
- BMPR1B (bone morphogenetic protein receptor type 1B): involved in, ISS

Identifier: GO:1902731
Synonyms: down regulation of cartilage cell proliferation; down regulation of chondrocyte cell proliferation; down regulation of chondrocyte proliferation; down-regulation of cartilage cell proliferation; down-regulation of chondrocyte cell proliferation; down-regulation of chondrocyte proliferation
Parent terms: is a negative regulation of cell population proliferation
Regulates: negatively regulates chondrocyte proliferation
